DNAH8 (Homo sapiens): relations recorded in curated interaction databases

DNAH8 interacts with EGFR (BioGRID) [PMID 28065597]; GAN (BioGRID) [PMID 26460568]; HADHB (BioGRID) [PMID 31536960]; ITGB1 (IntAct/BioGRID) [PMID 30021884]; MYC (IntAct) [PMID 21150319]; PRKN (BioGRID) [PMID 35256949]; RNF31 (IntAct/BioGRID) [PMID 30561431]; RYBP (IntAct) [PMID 34316702]; TOMM22 (BioGRID) [PMID 31536960]; TOMM40 (BioGRID) [PMID 31536960]; TRIM28 (BioGRID) [PMID 29955894]; VDAC2 (BioGRID) [PMID 31536960]; VDAC3 (BioGRID) [PMID 31536960].